# GO0050727 regulation of inflammatory response

Organism: Homo sapiens
Source: miEAA, miRWalk GO mature

microRNAs (66):
hsa-miR-373-3p, hsa-miR-26b-5p, hsa-miR-127-3p, hsa-miR-34a-5p, hsa-miR-215-5p, hsa-miR-339-5p, hsa-miR-429, hsa-miR-17-5p, hsa-miR-21-5p, hsa-miR-484, hsa-miR-200c-3p, hsa-miR-135a-5p, hsa-miR-128-3p, hsa-miR-31-5p, hsa-miR-143-3p, hsa-miR-652-3p, hsa-miR-30c-2-3p, hsa-miR-92a-3p, hsa-miR-324-5p, hsa-miR-124-3p, hsa-miR-1256, hsa-miR-204-5p, hsa-miR-423-5p, hsa-miR-17-3p, hsa-miR-30b-5p,
hsa-miR-98-5p, hsa-miR-335-5p, hsa-miR-375-3p, hsa-miR-16-5p, hsa-let-7a-5p, hsa-miR-7-5p, hsa-miR-181b-5p, hsa-miR-221-3p, hsa-miR-24-3p, hsa-miR-9-5p, hsa-miR-3934-5p, hsa-miR-195-5p, hsa-miR-1908-5p, hsa-miR-744-5p, hsa-miR-25-3p, hsa-miR-296-3p, hsa-miR-615-3p, hsa-miR-222-3p, hsa-miR-99a-5p, hsa-miR-181a-5p, hsa-miR-132-3p, hsa-let-7c-5p, hsa-miR-106a-5p, hsa-miR-192-5p, hsa-miR-30c-5p,
hsa-miR-34a-3p, hsa-miR-203a-3p, hsa-miR-200b-3p, hsa-let-7b-5p, hsa-miR-155-5p, hsa-miR-137-3p, hsa-miR-100-5p, hsa-miR-320a-3p, hsa-miR-32-5p, hsa-miR-30e-5p, hsa-miR-96-5p, hsa-miR-802, hsa-miR-125b-5p, hsa-let-7e-5p, hsa-miR-92b-3p, hsa-miR-101-3p
